Gene list: sulfoxide
Species: Homo sapiens
Database: Harmonizome dataset GeneRIF Biological Term Annotations
Set type: biological term
Association: gene-biological term associations from literature-supported statements describing functions of genes
Measurement: association by literature curation

Genes (8):
GLRX, MBP, MSRA, MSRB1, MSRB2, MSRB3, PTEN, RNASE3
